Organism: Homo sapiens
Source: Alliance of Genome Resources disease annotations
Evidence codes: IAGP association of genotype and phenotype; IEA electronic annotation

Associated genes (3):
- COL1A1 (collagen type I alpha 1 chain): implicated via orthology, IEA based on Col1a1 (Mmu), col1a1a (Dre) | implicated, IAGP
- COL1A2 (collagen type I alpha 2 chain): implicated, IAGP | implicated via orthology, IEA based on Col1a2 (Mmu)
- SMPD3 (sphingomyelin phosphodiesterase 3): implicated via orthology, IEA based on Smpd3 (Mmu)

Disease: osteogenesis imperfecta type 3
An osteogenesis imperfecta that is characterized by progressive limb and spinal deformity and normal sclerae and has material basis in mutations in the COL1A1 gene on chromosome 17q21.33 or the COL1A2 gene on chromosome 7q21.3.
Identifier: DOID:0110339
Synonyms: OI3; OI, type III; osteogenesis imperfecta type III
Parent terms: is a autosomal dominant disease; is a osteogenesis imperfecta
